GO term: L-ascorbic acid metabolic process
Species: Sus scrofa
Database: Gene Ontology annotations
Description: The chemical reactions and pathways involving L-ascorbic acid, (2R)-2-[(1S)-1,2-dihydroxyethyl]-4-hydroxy-5-oxo-2,5-dihydrofuran-3-olate; L-ascorbic acid is vitamin C and has co-factor and anti-oxidant activities in many species.
Identifier: GO:0019852
Synonyms: ascorbate metabolic process; ascorbate metabolism; L-ascorbic acid metabolism; vitamin C metabolic process; vitamin C metabolism
Parent terms: is a monosaccharide metabolic process; is a carboxylic acid metabolic process; is a lactone metabolic process
Child terms with annotated genes: L-ascorbic acid biosynthetic process (3)
Aspect: biological process
Evidence codes: IBA biological aspect of ancestor; IEA electronic annotation; ISS sequence or structural similarity

Genes annotated directly (3):
- A0A8W4FJQ9: involved in, IBA
- GSTO1 (glutathione S-transferase omega 1): involved in, ISS; IBA; IEA
- GSTO2 (glutathione S-transferase omega 2): involved in, IBA; IEA

Further genes annotated to more specific terms (3):
GULO, AKR1A1, RGN
